regulation of axon extension
Mus musculus, Gene Ontology annotations

Any process that modulates the rate, direction or extent of axon extension.

Identifier: GO:0030516
Parent terms: is a regulation of developmental growth; is a regulation of extent of cell growth
Regulates: regulates axon extension
Child terms with annotated genes: negative regulation of axon extension (37); positive regulation of axon extension (57); regulation of axon extension involved in axon guidance (17)
Aspect: biological process
Evidence codes: IDA direct assay; IEA electronic annotation; IMP mutant phenotype; ISO sequence orthology; ISS sequence or structural similarity

Genes annotated directly (14):
- Mgll (monoglyceride lipase): acts upstream of or within, IMP PMID:20962221
- Barhl2 (BarH like homeobox 2): acts upstream of or within, IMP PMID:12657654
- Ttl (tubulin tyrosine ligase): acts upstream of or within, IMP (regulates axon extension) PMID:15899979
- Cttn (cortactin): involved in, ISS; ISO; IEA
- Bdnf (brain derived neurotrophic factor): involved in, ISO
- Gsk3b (glycogen synthase kinase 3 beta): involved in, ISO
- Dnm2 (dynamin 2): involved in, ISS; ISO
- Sin3a (SIN3 transcription regulator family member A): involved in, IMP PMID:27399968
- Abl1 (Abl proto-oncogene 1, non-receptor tyrosine kinase): involved in, IEA; ISO
- Wdr36 (WD repeat domain 36): acts upstream of or within, IMP (regulates axon extension) PMID:20631153
- Nkx6-1 (NK6 homeobox 1): acts upstream of or within, IMP (regulates axon extension) PMID:19592574
- Rab21 (RAB21, member RAS oncogene family): involved in, ISO; IEA
- Olfm1 (olfactomedin 1): involved in, IDA PMID:22923615
- Clasp2 (CLIP associating protein 2): involved in, ISO

Further genes annotated to more specific terms (91):
Actr3, Adcy10, Adnp, Anapc2, Apoe, Arhgap32, Arhgap4, Bmpr2, Ccr5, Cdh1, Cdh2, Cdh4, Cdk5, Cdkl3, Cdkl5, Cit, Ctnnd2, Cxcl12, Cyfip1, D130043K22Rik, Dbn1, Dip2b, Disc1, Draxin, Dscam,
Eif2b2, Eif4g2, Ep300, Fn1, Fxn, Gdi1, Golga4, Hdac6, Ifrd1, Ilk, Islr, Islr2, Jup, L1cam, Limk1, Lrp1, Macf1, Mag, Map1b, Map2, Map3k13, Mapt, Megf8, Mt3, Myo5b,
Ndel1, Ngf, Nrp1, Ntn1, Ntrk3, Pafah1b1, Pak1, Plxna3, Plxna4, Pou4f2, Ptprs, Rnf6, Rtn4, Rtn4r, Rufy3, Ryk, Sema3a, Sema3f, Sema3g, Sema4f, Sema5a, Sema6c, Sema6d, Sema7a, Shtn1,
Slit1, Slit2, Smurf1, Srf, Tnfrsf12a, Tnr, Trim46, Trpc5, Trpv2, Twf2, Vegfa, Vim, Wnt3, Wnt3a, Wnt5a, Zfyve27
